Abnormal femoral neck morphology
Homo sapiens, Human Phenotype Ontology gene annotations

An abnormality of the femoral neck (which is the process of bone, connecting the femoral head with the femoral shaft).

Identifier: HP:0003367
Synonyms: Abnormal neck of thigh bone; Abnormality of the femoral neck
Parent terms: is a Abnormal femoral neck/head morphology
Child terms with annotated genes: Coxa valga (96); Coxa vara (65); Broad femoral neck (23); Narrow femoral neck (2); Monkey wrench femoral neck (3); Short femoral neck (49)

Genes with this phenotype in their diseases (3):
- ACVR1 (activin A receptor type 1): Fibrodysplasia ossificans progressiva (ORPHA:337, frequent)
- IHH (Indian hedgehog signaling molecule): Acrocapitofemoral dysplasia (ORPHA:63446, very frequent)
- SHOX (SHOX homeobox): Leri-Weill dyschondrosteosis (OMIM:127300)

Further genes annotated to more specific terms (165):
ABCC9, ADAMTSL2, AFF3, AIFM1, ARCN1, ARID1B, ATP6V0A2, ATP7A, ATRX, B3GALT6, B4GALT7, BCR, BGN, BMPR1B, BNIP1, CANT1, CBFB, CCDC47, CCN2, CCN6, CFAP410, CHD4, CHST3, COG1, COG4,
COG8, COL10A1, COL11A1, COL27A1, COL2A1, COL9A1, COL9A2, COL9A3, COMP, CRKL, CRTAP, CSGALNACT1, CTC1, DDRGK1, DLK1, DMP1, DNAJC21, DVL1, DVL3, DYM, EED, EIF2AK3, ENPP1, ERCC6, EXOC6B,
EXT1, EXT2, EXTL3, EZH2, FAM177A1, FBXO22, FEM1B, FGFR3, FKBP10, FLNA, FLNB, FN1, FUCA1, FZD2, GALNS, GJB2, GJB6, GLB1, GLI3, GNPNAT1, GNPTAB, GTF2E2, HNRNPH1, HNRNPK, HNRNPR,
HSPG2, IDUA, IFIH1, IFT140, JPH1, KCNJ8, KDELR2, KIF22, LBR, LMNA, LMX1B, LOXL3, MAN2B1, MAPK1, MATN3, MBTPS1, MEG3, MEGF8, MGAT2, MIR140, MMP13, MMP9, MTX2, NANS, NDC1,
NFIX, NGLY1, NKX3-2, NRCAM, ORC1, ORC6, OTUD5, PCNT, PCYT1A, PDE4D, PEX5, PIK3C2A, POC1A, POP1, PRG4, PRKAR1A, PTH1R, RAB23, RAB33B, RAB3GAP2, RAD21, RBM8A, RBSN, RFC4, RMRP,
RNU4ATAC, RPL13, RPS6KA3, RSPRY1, RTL1, RUNX2, SBDS, SERPINF1, SIL1, SLC10A7, SLC12A2, SLC13A1, SLC26A2, SLC2A10, SLC35A2, SLC35B2, SLC39A13, SLC4A10, SRP54, STXBP1, TBX4, TCIRG1, TGFB1, TGFB3, TMEM53,
TMEM67, TOMM7, TONSL, TRAPPC2, TRIP11, TRPV4, TTI1, UBE3C, UFC1, UFSP2, WDR83OS, WNK3, WNT5A, XYLT1, ZMPSTE24
